Organism: Homo sapiens
Source: Harmonizome dataset GeneSigDB Published Gene Signatures
Set type: PubMedID
Association: gene-PubMedID associations by PubMedID of publication reporting gene signature
Measurement: association by data aggregation

Genes (47):
- ACTA2 (actin alpha 2, smooth muscle)
- AEBP1 (AE binding protein 1)
- ANGPTL2 (angiopoietin like 2)
- API5 (apoptosis inhibitor 5)
- BGLAP (bone gamma-carboxyglutamate protein)
- BGN (biglycan)
- CCN2 (cellular communication network factor 2)
- CHAD (chondroadherin)
- CHI3L2 (chitinase 3 like 2)
- CNMD (chondromodulin)
- COL10A1 (collagen type X alpha 1 chain)
- COL11A1 (collagen type XI alpha 1 chain)
- COL12A1 (collagen type XII alpha 1 chain)
- COL1A1 (collagen type I alpha 1 chain)
- COL2A1 (collagen type II alpha 1 chain)
- COL3A1 (collagen type III alpha 1 chain)
- COL9A2 (collagen type IX alpha 2 chain)
- COMP (cartilage oligomeric matrix protein)
- CRTAC1 (cartilage acidic protein 1)
- CSPG4 (chondroitin sulfate proteoglycan 4)
- DCN (decorin)
- FMOD (fibromodulin)
- FN1 (fibronectin 1)
- FXYD6 (FXYD domain containing ion transport regulator 6)
- GSK3A (glycogen synthase kinase 3 alpha)
- H19 (H19 imprinted maternally expressed transcript)
- HAPLN1 (hyaluronan and proteoglycan link protein 1)
- IBSP (integrin binding sialoprotein)
- ICAM1 (intercellular adhesion molecule 1)
- LUM (lumican)
- MATN3 (matrilin 3)
- MGP (matrix Gla protein)
- MMP10 (matrix metallopeptidase 10)
- MMP13 (matrix metallopeptidase 13)
- MRC2 (mannose receptor C-type 2)
- PCSK1N (proprotein convertase subtilisin/kexin type 1 inhibitor)
- PRELP (proline and arginine rich end leucine rich repeat protein)
- PTK2 (protein tyrosine kinase 2)
- RAB4B (RAB4B, member RAS oncogene family)
- SCRG1 (stimulator of chondrogenesis 1)
- SERPINA3 (serpin family A member 3)
- SERPINF1 (serpin family F member 1)
- SPARC (secreted protein acidic and cysteine rich)
- SPP1 (secreted phosphoprotein 1)
- SURF4 (surfeit 4)
- THBS1 (thrombospondin 1)
- WWP2 (WW domain containing E3 ubiquitin protein ligase 2)

Gene list: 18702172-Table3
Study: PMID:18702172
Link: http://genesigdb.org/genesigdb/signaturedetail.jsp?signatureId=18702172-Table3
